Disease: hereditary spastic paraplegia 89
Species: Caenorhabditis elegans
Database: Alliance of Genome Resources disease annotations
Description: A hereditary spastic paraplegia characterized by infantile or early childhood onset of lower limb spasticity that has material basis in homozygous mutation in the AMFR gene on chromosome 16q13.
Identifier: DOID:0070458
Synonyms: autosomal recessive spastic paraplegia 89; SPG89
Parent terms: is a autosomal recessive disease; is a hereditary spastic paraplegia
Evidence codes: IEA electronic annotation

Associated genes (1):
- hrdl-1 (E3 ubiquitin-protein ligase hrd-like protein 1): implicated via orthology, IEA based on AMFR (Hsa)
